# Memory T cell, Oral cavity, Oropharyngeal cancer

Organism: Homo sapiens
Source: CellMarker 2.0
Tissue: Oral cavity
Condition: Oropharyngeal cancer

Marker genes (1):
- ITGAE (integrin subunit alpha E): reported as CD103; experiment (PMID 31400196)

Cell Ontology: CL:0000813
Papers: Identification of an excellent prognosis subset of human papillomavirus-associated oropharyngeal cancer patients by quantification of intratumoral CD103+ immune cell abundance. Annals of oncology : official journal of the European Society for Medical 2019 (PMID 31400196)
